# NCI-H2227

Organism: Homo sapiens
Source: Harmonizome dataset Sanger Dependency Map Cancer Cell Line Proteomics
Set type: cell line
Association: gene-cell line associations by differential expression of genes across cell lines
Measurement: protein expression by mass spectrometry

cell line derived from Small Cell Lung Carcinoma Tumour (Cell Model Passports, SIDM00730)

Higher abundance (99):
CACNA2D1, DBT, HMG20A, HP1BP3, SUMO1, RBM4B, IRF2BP1, TPR, ATF2, HSD17B10, OXCT1, PRKRA, ZNF512, VTN, VGF, NDUFS6, PAM16, MEAF6, SMC6, HNRNPDL, NDUFS5, ZMYND8, PHC2, HNRNPH2, MPP2,
SMARCD3, SARS2, SMCHD1, CLU, RPS6KA3, PRR3, NDUFA8, CCAR2, DIABLO, CEND1, CBX1, UBQLN2, PLGRKT, SAP130, MYL6B, COX6B1, NDUFS8, ATRX, ACIN1, UQCC2, BPHL, KIDINS220, APOE, SHTN1, ZNF687,
NDUFA2, EPB41, PPIG, TIMM8A, C19orf47, ATAT1, CSTF2, DIAPH3, TIMM13, ERH, CCSER1, GCA, PSIP1, ECH1, HNRNPR, NCSTN, RBM10, OXLD1, HNRNPA3, USP11, IRF2BPL, HIBCH, SIRT3, SIN3A, CBX8,
ZNF532, RING1, CTSH, NSMCE4A, PPHLN1, SRPX, NIPBL, PCSK1N, ADNP, PLD3, TUBB2B, NUP62, PRAF2, TP53BP1, EFNB3, MET, LRRC4B, CHMP2A, RNF2, DAXX, CWC15, CAAP1, SAP18, UROS

Lower abundance (97):
TRO RSU1 MYCN IDE PPCS PXDN MRPS10 JUND CAMK1D GCDH TIMM17A RNF5 SLC39A11 UBA5 CLIP1 URI1 PDLIM1 EPS8L2 DHODH WDR6 AGO2 COMTD1 ARHGEF40 ANXA1 ETHE1
ANXA11 PKLR LOC105371242 TELO2 ZCCHC9 CNN2 NEK5 NELL1 CD44 SLCO4A1 LRRC7 ACAA1 EZR CDC42 TSLIG3A B4GALT1 CTBS LUM IGSF1 ALDH18A1 GHITM CRYBB1 CBX4 MYL6 ANO6
SHMT2 LOC105373020 USP15 AMIGO2 GALNT2 NIT2 RNF168 TMF1 RPP30 VWA5B2 C5orf15 PNP COX16 SEC61G DNAJC3 RYR1 HLA-G MYH9 COBLL1 FN1 LOC100131795 MEF2B QSER1 QPCTL PRKACA
ZYX TRMT2A TK1 GJA1 MSN HLA-A FGFRL1 EEF1D SMYD5 BRCA2 RWDD1 DUSP9 VASP CLPTM1 RPL37A GRK6 PHLDB2 PCLO ACTA1 EPS8 VWA5A RIOK1

Link: https://cellmodelpassports.sanger.ac.uk/passports/SIDM00730
